PD183303
Homo sapiens, Probes & Drugs

Targets (7):
- GRIN1 (glutamate ionotropic receptor NMDA type subunit 1): biochemical pActivity 6.31
- GRIN2A (glutamate ionotropic receptor NMDA type subunit 2A): biochemical pActivity 6.31
- GRIN2B (glutamate ionotropic receptor NMDA type subunit 2B): biochemical pActivity 6.31
- GRIN2C (glutamate ionotropic receptor NMDA type subunit 2C): biochemical pActivity 6.31
- GRIN2D (glutamate ionotropic receptor NMDA type subunit 2D): biochemical pActivity 6.31
- GRIN3A (glutamate ionotropic receptor NMDA type subunit 3A): biochemical pActivity 6.31
- GRIN3B (glutamate ionotropic receptor NMDA type subunit 3B): biochemical pActivity 6.31
